Organism: Homo sapiens
Source: Enrichr library PFOCR Pathways 2023
Set type: genes read from a pathway figure of a published paper
Resource: https://pfocr.wikipathways.org/

Genes (11):
- CHEK1 (checkpoint kinase 1)
- ATM (ATM serine/threonine kinase)
- POLB (DNA polymerase beta)
- XRCC1 (X-ray repair cross complementing 1)
- PALB2 (partner and localizer of BRCA2)
- CHEK2 (checkpoint kinase 2)
- RAD51 (RAD51 recombinase)
- ATR (ATR checkpoint kinase)
- BRCA2 (BRCA2 DNA repair associated)
- SSB (small RNA binding exonuclease protection factor La)
- BRCA1 (BRCA1 DNA repair associated)

Gene set: PMC7216437 F3
Study: PMC7216437
